Organism: Homo sapiens
Source: Rat Genome Database disease ontology annotations
Evidence codes: EXP inferred from experiment; IAGP association of genotype and phenotype; IDA direct assay; IEP expression pattern; ISO sequence orthology

Genes annotated directly (27):
- AFG3L2 (AFG3 like matrix AAA peptidase subunit 2): EXP from CTD PMID:20208537
- ATXN1 (ataxin 1): EXP from CTD PMID:11719269
- ATXN10 (ataxin 10): susceptibility, IAGP PMID:11017075
- ATXN1L (ataxin 1 like): EXP from CTD PMID:17322884
- ATXN2 (ataxin 2): EXP from CTD PMID:19224595
- ATXN7 (ataxin 7): EXP from CTD PMID:25664129
- CACNA1A (calcium voltage-gated channel subunit alpha1 A): EXP from CTD PMID:11985388; IAGP PMID:8988170; IEP PMID:10369863 | onset, IAGP PMID:10945665
- CAPN1 (calpain 1): ISO from OMIA PMID:15320590
- CASP7 (caspase 7): IDA PMID:17646170
- CIC (capicua transcriptional repressor): EXP from CTD PMID:18337722
- DYNC1H1 (dynein cytoplasmic 1 heavy chain 1): IAGP from ClinVar; IAGP from ClinVar PMID:18414213; IAGP from ClinVar PMID:24033266; 4 more
- ERCC4 (ERCC excision repair 4, endonuclease catalytic subunit): IAGP from ClinVar PMID:20221251
- FAT1 (FAT atypical cadherin 1): IAGP from ClinVar PMID:26489027
- FOXC1 (forkhead box C1): EXP from CTD PMID:19668217
- GFI1 (growth factor independent 1 transcriptional repressor): EXP from CTD PMID:16122429
- ITPR1 (inositol 1,4,5-trisphosphate receptor type 1): IAGP from ClinVar; IAGP from ClinVar PMID:20437544; IAGP from ClinVar PMID:25741868; 2 more
- KAT2A (lysine acetyltransferase 2A): ISO PMID:15932940
- KIF26B (kinesin family member 26B): IAGP from ClinVar
- OPTN (optineurin): IEP PMID:22318854
- PPP2R2B (protein phosphatase 2 regulatory subunit Bbeta): EXP from CTD PMID:18940801; IAGP PMID:20629122
- PRKCG (protein kinase C gamma): EXP from CTD PMID:20398063; IAGP PMID:12644968
- PUM1 (pumilio RNA binding family member 1): IAGP from ClinVar PMID:25741868
- RBM17 (RNA binding motif protein 17): EXP from CTD PMID:18337722
- SNX14 (sorting nexin 14): EXP from CTD; IAGP from ClinVar PMID:25741868
- TBP (TATA-box binding protein): ISO PMID:21705419 | onset, IAGP PMID:11448935
- TTBK2 (tau tubulin kinase 2): EXP from CTD PMID:18037885
- TWNK (twinkle mtDNA helicase): IAGP from ClinVar; IAGP from ClinVar PMID:25741868; IAGP from ClinVar PMID:27551684; 1 more

Genes annotated directly: EXP from CTD (21):
- SPTBN2 (spectrin beta, non-erythrocytic 2)
- ANO10 (anoctamin 10)
- CACNA1G (calcium voltage-gated channel subunit alpha1 G)
- ELOVL5 (ELOVL fatty acid elongase 5)
- RUBCN (rubicon autophagy regulator)
- NOP56 (NOP56 ribonucleoprotein)
- ZFHX3 (zinc finger homeobox 3)
- STUB1 (STIP1 homology and U-box containing protein 1)
- GRID2 (glutamate ionotropic receptor delta type subunit 2)
- TRPC3 (transient receptor potential cation channel subfamily C member 3)
- CCDC88C (coiled-coil and HOOK domain protein 88C)
- WWOX (WW domain containing oxidoreductase)
- TDP2 (tyrosyl-DNA phosphodiesterase 2)
- TGM6 (transglutaminase 6)
- SCYL1 (SCY1 like pseudokinase 1)
- GRM1 (glutamate metabotropic receptor 1)
- UBA5 (ubiquitin like modifier activating enzyme 5)
- MME (membrane metalloendopeptidase)
- CWF19L1 (CWF19 like cell cycle control factor 1)
- VWA3B (von Willebrand factor A domain containing 3B)
- SYT14 (synaptotagmin 14)

Further genes annotated to more specific terms (259):
ALX4 PLD3 FAT2 VPS13D TH SETX HARS1 BAK1 KCNV2 PITRM1 CLN6 EP300 PDIA3 CLCN7 SKOR2 DNAJC3 MT-CO3 MT-CYB ZNF236 APOB LOC126859837 NQO1 OCRL AHDC1 MTPAP
TMEM67 TTPA XRCC1 PAX6 BIK HSPA8 SPEN IFNG SLC18A2 NUS1 ATP2B3 BEAN1 PMM2 GBA2 SATB2 PIK3R5 HYOU1 SART3 PCNA NDUFV1 SLC1A3 TUBB4A SCN2A THG1L PNKP
PRX PLA2G6 RYR1 PEX10 CA8 SAMD9 KIF1A CHP1 NAGLU ATP1A3 CTSA PURA PMPCA ADA2 MBOAT7 OPA1 SLC25A46 MARS2 FXN CHD8 HIBCH DAB1 MT-TH WDR19 ZBTB18
SMYD3 CEP104 POLR3B CUL4B CERS1 KIF1C RFC1 ABCB7 BRSK2 RNU12 TCF20 THAP11 NHSL2 POLR3A FGF14 CTNNB1 KIF7 NPTX1 HACE1 ATAD3A BECN1 ATXN3 MAPK8IP3 DNMT1 APOA1
KMT2B PDE1B KCNN2 IFT140 KMT2A PALB2 CAPRIN1 PHF8 ATG4D L1CAM SYNE2 PUS7 RFX3 NID1 LOC126861242 RPGRIP1L KMT5B SLC52A3 APTX EXOSC8 FA2H PEX6 DNAJC19 FRMD5 C19orf12
GDAP2 TMEM240 SEMA6B ATP5F1B HDAC4 HLCS KPNA4 EYA1 TRPV4 ATM AGTR1 SAMD9L ATP1A2 LRCH2 TBC1D24 MRE11 HSPA5 IL2 EIF2A MKS1 SPTAN1 ATCAY KCND3 WDR45 ADGRV1
CDH1 PHKA1 BAX ATP8A2 P4HB SURF1 STXBP1 SEPTIN11 ATG5 MSH6 SPG7 CAMTA1 EXOSC5 EEF2 HPDL MAN2B1 WFS1 ATXN8 TUBA4A C11orf65 UNC13A MTCL1 VPS39 MT-ND1 AMPD2
VLDLR MYT1L SPG21 TPP1 SACS POLG2 PNPT1 POLG ITM2B FRMD4A KCNA3 PRDM16 RTL9 VAMP1 CEP290 DOCK7 MECP2 CAMTA2 KDM5B ADCY5 FITM2 PDYN CIT ATP1B2 TUBB3
NUBPL PNPLA6 COQ8A GJC2 PRNP IL6 NPC1 PIEZO2 L2HGDH BRF1 COA7 KCNMA1 CACNB4 BRAF TGFBR1 SLC9A1 SIL1 MTTP RAB3A BRAT1 SYNE1 NAXD CYP7B1 DYSF LETM1
GALC ATG7 PRDX3 AMER1 HMOX1 RNF216 ATN1 ANKFY1 COQ4 WDR81 VPS41 GYG2 KCNC3 SEL1L TENM4 KCNC1 ELOVL4 CNTN4 RPL27A SHANK3 SLC2A1 MSTO1 ATP13A2 TCEAL4 NKX6-2
RTN4IP1 DARS2 RAB24 S100B TDP1 NEXMIF KCNQ2 SCN8A ATXN8OS

Disease: Spinocerebellar Ataxias
A group of dominantly inherited, predominately late-onset, cerebellar ataxias which have been divided into multiple subtypes based on clinical features and genetic mapping. Progressive ataxia is a central feature of these conditions, and in certain subtypes POLYNEUROPATHY; DYSARTHRIA; visual loss; and other disorders may develop. (From Joynt, Clinical Neurology, 1997, Ch65, pp 12-17; J Neuropathol Exp Neurol 1998 Jun;57(6):531-43)
Identifier: DOID:9002121
Synonyms: cerebellar degeneration with slow eye movements; dominantly-inherited spinocerebellar ataxia; dominantly inherited spinocerebellar ataxias; spinocerebellar ataxia; spinocerebellar atrophies; spinocerebellar atrophy
Parent terms: is a Ataxia; is a primary cerebellar degeneration
Child terms with annotated genes: X-linked sideroblastic anemia with ataxia (1); cerebellar ataxia (259); spastic ataxia (59); mitochondrial DNA depletion syndrome 16B (1); Boucher-Neuhauser syndrome (2); X-linked spinocerebellar ataxia 1 (5); Spinocerebellar Ataxia with Epilepsy (1); Spinocerebellar Ataxia and Plaque-Like Deposits (1)
